Organism: Homo sapiens
Source: Harmonizome dataset TISSUES Text-mining Tissue Protein Expression Evidence Scores
Set type: tissue
Association: protein-tissue associations from automated text-mining of biomedical literature
Measurement: association by text-mining

Genes (880):
CRP ACE PLAT KNG1 TNNT2 TNNI3 NOS3 ITGA2B LDB3 EDN1 PIK3C2A SOD2 CA8 APOB IL6 INS F3 SERPINC1 NPPA PLG EDNRA ALB COG2 SELP ICAM1
VWF TNF AMH AKT1 F2 MB LPA VCAM1 NPR1 GUCY2C MMP9 TAC1 ITPKC ETV3 CAT MPO SERPINE1 PPBP SELE APOA1 APOE UBAP1 CSN3 OLR1 CASP3
PF4 BAX IL1B DNAH8 ATP1A1 MMP2 GJA1 PTCRA CXCL8 VEGFA NPPB SERPINF2 PLN CCL2 FGF2 KCNJ13 MGP REN TBXA2R AHSG IGLV2-8 DNTT SMUG1 DECR1 PON1
AMD1 CST3 TBX1 TIMP1 MTHFR TERF2 UTS2 TNFRSF11B PPP1R12A AGTR1 CMA1 CYP2J2 PTGIR F7 MLX CALCA TGFB1 PTH PLA2G7 HLA-DOB F5 ADM MMP1 PROM1 DNASE2B
GPX1 THBD CD34 CD68 MGAM F9 GOT2 ADORA1 F8 PRRC2A IGLV2-14 GPX5 LDLR GPX4 CETP MMP3 FGF23 HMGCR FN1 PGRMC1 PLA2G1B PGF HMOX1 IL10 ADCY2
ADO GLB1 ELANE ITGAM PCNA ERAS NPY PTGS2 RETN LEP ADRB1 HBA2 S100A9 ESR1 APOC3 KDR IGF1 F2R PPARG HBA1 EFS ANGPT1 C5AR1 ADA MYH6
PROS1 HSPA4 S100B TLR4 FABP3 LPL SCAI SPP1 ADRB2 HIF1A EDN3 LRSAM1 NPPC AGT KMT2A PDGFB MME BGN RPIA ITGB3 ATP2A2 AVP LCN2 JUN KCNMA1
GOT1 NT5E PCLAF SELL CDH5 EPHX2 TSPO NOX4 TBXAS1 LAD1 CYBA MYH11 CD40LG TIMP2 TFPI PAPPA FGF1 BBS2 PPIG SCARB1 VWA7 HP BEND7 CCN2 PHACTR1
CD79A STAT3 CALM1 SOD3 PDE5A HPR IL18 BCL2 DSE CCNA2 GAPDH ACE2 RAMP1 LIPG CXCL12 CALM3 CALM2 PER1 TIMP3 FAT1 TLR2 TNFRSF1B NACAD PLAU C4A
NOS2 APLNR ANXA5 FBXL20 IGLV3-10 PYGB PYGL TOR2A PYGM PTP4A1 IL1RN MTOR GGT1 NOX1 ADGRL4 F12 NDUFB9 CD59 FLT1 LGALS2 VCAN TMSB4X HHIPL1 RYR2 DLL1
MAK16 GJA5 LDHA KCNJ2 NAA10 ALOX5AP DCN KCNJ8 SMTN PTGS1 CD36 HAND1 FOS HMGB1 CASQ2 OR4F29 APOM AGER VASP ATP12A ARHGEF12 ATP4A SULT4A1 MBTPS1 LIPC
TXNL4B MPIG6B CD4 GATA4 CPB2 SMAD2 RAMP2 AAAS PNMA2 HTRA2 NCBP1 MAPK3 CASQ1 ENO2 GHRL CTF1 HSPD1 HTR1F NCR3 RRBP1 SMPD1 BDKRB2 OR10T2 PTGDS SIX4
EXT1 HAND2 SERPING1 LARS1 FGD1 ACADS NALF2 ALPG ALPL VIP ALPP NOTCH1 LTA CASP9 CAV1 POMC ECE1 PLA2G12A PFKM CKB HTR1B SEBOX ESAM CALCB POPDC1
IGLV5-52 S100A12 IL1A PCDHA10 CX3CR1 TPTE PER3 PPARA ACTB EDNRB LST1 SLC9A1 FARSA CCR2 CTSD ADORA2A TAGLN SCARB2 MSR1 FABP4 COL18A1 ACTG1 CKM TCF21 SCYL3
ATIC BDKRB1 HSPA1A NFKBIA CYP2C8 CCR5 OR10K1 HTR3A ITGA2 PARP1 COMT GCG AIFM1 NR3C2 INIP MAPT TRPC1 ATP5F1D KCNJ11 CBS SHBG OR10X1 IRF6 PLEKHG5 HES4
POU2F3 AMY2A ESR2 COX5A CLEC3A F2RL1 CYP2C9 CYP11B2 MAPK14 TIMP4 BCL2L1 PHF12 PIDD1 CS TXNL1 SERPINA4 GPR79P DUOX2 DUOX1 MYL2 EIF2AK3 CD163 COMTD1 CADM1 LOX
PLA2G6 LTF CD151 ABCC9 TP53 DAPK1 GSTA1 KLK1 CLEC2B CXCL16 ABCA1 GPR25 NGF TF TNFRSF1A CLEC10A SIRT1 NAMPT SPSB1 NFKBIL1 JAK2 INTS11 GSTA3 ATP5MF GSTA4
GSTA2 XDH CYP2C19 LCAT MYOCD MEGF6 CASP8 CNOT2 NOTCH3 OR10R2 NPTXR IGLV3-9 PDHX APOA2 RYR1 PELI1 SLC67A1 ADRA1D FBXW10B ADAMTS7 HLA-C PDGFA SLIT2 MMP14 BMP2
FASLG SNX24 PNPLA2 CNPY4 PCSK9 BSG PSMC6 C1GALT1C1 CCN1 SLC25A20 EXTL1 GP1BA KCNA5 TRPC3 MMP12 GSK3B LCK CD40 ECHDC2 IMPA1 AIF1 TDRD6 GET4 CALCRL SMAD3
THBS1 PTGDR TGFB3 IGLL5 SPRED1 PPCS KLF5 PTGIS ALDH2 ANGPT2 PPIF CSF2 BAG6 FTL GRK2 SLC8A1 ACOT7 VCL CALD1 EHMT1 MMP7 NOTCH4 UBE2Z UTS2R GNB3
ANO7L1 FTH1 ACKR5 CYYR1 ATP5MG RPS6KB1 ARL6IP5 RARRES2 TRIM37 NANP DDAH2 HSP90AA1 NPR3 TRAFD1 UCN MIF IGF1R SST FBL PRB3 TGFBR2 ERG APOH GJA4 PON2
HHIPL2 TRPV1 HSPB7 GNB1 NLE1 SRC TBXT TRAF3IP2 MYL12A TTR F10 OLFML3 PDK2 GABRD HTR1D CD63 IGLV3-21 HGF KLKB1 KL PDYN DPP4 PPARGC1A RINL GSR
MAP1LC3B RASL11B PLA2G2A ELN DAXX TXN PER2 SRF ENPP1 HRH1 BMP2K SAA1 TREML4 FCGR2A LUM CR1 HSF1 ROCK2 HSPA8 GAP43 OR10K2 RNASEH2A FAM167A RAC3 GPANK1
ACP3 UBR5 CDKN2A AADACL3 KCNN4 PPT1 RAC1 ITGAL IL33 CDK2 ALOX5 CHRM5 BRAP MXRA5 GMPS BECN1 EPO IGLV9-49 SOAT1 EDN2 FGB MTO1 CA5B NOS1 CD1C
ADM2 CYTIP SSR4 P2RY2 ADGRG6 HPSE LMNA CARD17P L3MBTL3 GPR171 PTEN MON1A ELP2 PTHLH TPGS2 AGTR2 KRTAP1-3 IL18BP ENHO RIPK4 FBLL1 CSMD3 SLC35E2B RGS18 NR1I2
KCNA2 HM13 EED KRTAP1-1 FRMPD1 TH TNFRSF25 LATS2 IL2RA CDKN2B STIM1 HLA-DRB1 HVCN1 CDKN1B ATAD3C MYLK SLC7A13 CXCL9 LBP LEPR FOSB DEGS2 COL3A1 PRSS21 CD180
CTSG CX3CL1 CTSS NAALADL2 CKMT1A ANG P2RY12 LVRN BANF1 GDF15 CXCL10 ABCC8 ADAMTS13 CCL3L1 CYREN ERH COX6B2 ILK A1BG ARID2 MBL2 CYGB CCND1 HRH2 LBR
MICA MMP13 APLN CD44 PURA CNOT1 FBXO17 LARGE1 WDR26 VEPH1 LMOD1 CKMT2 ELP1 EXTL3 MAEA IL19 PI3 APOA5 SLCO4A1 CSN1S1 WASF3 IGLV5-48 LSM1 IL2 TPRG1L
XIAP NINJ2 UCP3 ATP2B1 MYD88 CSF3 PPP1R14C YARS1 PIGA CAV3 HTR1A MIB2 PLA2G10 SPHK1 ADK TFG CKMT1B NIPSNAP3B VDR FLNA WNT10A PPIA GCH1 NCOA1 EPHA6
FABP2 IGLV1-51 GNA15 TBX18 GH1 CCDC80 JAG1 SEC14L2 AAMP IDI1 RANGAP1 S1PR2 IGFBP4 PPP1R1A BMPER EFEMP2 BRD4 INPP1 HADHB MYH10 ITGB4 MMP26 NOX3 BLVRA YY1
PRP4K PDGFD TLK1 XBP1 MARCKS STK4 MAP4K5 ORAI1 PRKD3 CYSLTR2 BCAR1 PLK4 HNRNPK DHCR24 PDGFC PDGFRB TNFSF4 DROSHA CAPS2 DIO1 COASY MCAM SLC22A1 PRCP E2F1
MTM1 CTSF EGFL7 CYP24A1 CDC23 CXCR6 NR4A1 SOCS3 EFNB2 ATP5MC3 CPN1 ADAMTS3 SMCP MIR217 PRMT3 CDH11 HABP2 MT1B ADAM23 LAMC1 ADAMTS4 ATF5 NOC2L RXFP4 SLC4A7
SERPINF1 MT1H OCLN IRF1 CLDN1 ADAMTS9 BIRC2 CLDN7 ADCY10 NR2F2 GGA1 SLC25A16 PFKP GPER1 HES7 ADAM22 HLA-DMA GRK5 SLC4A11 NFKB2 TBC1D4 FLOT2 ADAM8 CDKN3 PIGS
COL8A2 SIAH2 TNFRSF8 AHCY HNRNPD CCN4 EPHB4 MDC1 ITGAV APLP2 HEYL TNC PSG5 LGMN LIPA HES3 FOXO1 MT1E COX8A CCR3 SCG2 POSTN RECK NEFM HDAC8
CDC42 HTR2C HES6 TYMP SEMA3C FBLN2 SRRM1 SLC23A1 C3AR1 AKT3 ITGB8 TOB1 FGF17 HEY1 ITGB6 P2RY6 PXN TRPM7 SIAH1 EFEMP1 WWOX STAT1 FDFT1 EREG ADAMTS1
MARK2 TJP1 ITGB7 P4HB EGLN2

Set: coronary artery
Either of two arteries that arise one from the left and one from the right side of the aorta immediately above the semilunar valves and supply the tissues of the heart itself. (BRENDA Tissue and Enzyme Source Ontology, BTO_0000290)
